REM Sleep Deprivation
Homo sapiens, DisGeNET, all sources

UMLS: C0751506
Class: Disease or Syndrome

Score 0.3 or more (1):
- PTGS1 (prostaglandin-endoperoxide synthase 1)

Score below 0.1, mostly text-mined (8):
CLOCK, BDNF, NTRK2, PRL, TMPRSS11D, BTG3, REM1, KCNIP3
